Cdc73/Paf1 complex
Schizosaccharomyces pombe, Gene Ontology annotations

A multiprotein complex that associates with RNA polymerase II and general RNA polymerase II transcription factor complexes and may be involved in both transcriptional initiation and elongation. In Saccharomyces the complex contains Paf1p, Cdc73p, Ctr9p, Rtf1p, and Leo1p.

Identifier: GO:0016593
Synonyms: Paf1 complex; Paf1p complex
Parent terms: is a transcription elongation factor complex; part of RNA polymerase II, holoenzyme
Aspect: cellular component
Evidence codes: IBA biological aspect of ancestor; IEA electronic annotation; IPI physical interaction; NAS non-traceable author statement

Genes annotated directly (5):
- cdc73 (Cdc73 family RNA polymerase II accessory factor): part of, IPI with leo1 PMID:25972440; NAS PMID:25972440; IEA; IBA
- tpr1 (RNA polymerase II-associated Paf1 complex subunit Tpr1): part of, IPI with leo1 PMID:25972440; NAS PMID:25972440; IBA
- prf1 (RNA polymerase II-associated Paf1 complex protein): part of, NAS PMID:25972440; IBA
- paf1 (RNA polymerase II-associated Paf1 complex protein): part of, IPI with leo1 PMID:25972440; NAS PMID:25972440; IEA; IBA
- leo1 (RNA polymerase II-associated Paf1 complex protein Leo1): part of, IPI with cdc73 PMID:25972440; NAS PMID:25972440; IEA; IBA
